Organism: Homo sapiens
Source: TFLink, small- and large-scale evidence (part 1 of 2)

Targets (5253):
AAAS, AAMDC, AAR2, AARS2, AARSD1, AASDH, ABAT, ABCA2, ABCA3, ABCA5, ABCA7, ABCA8, ABCB10, ABCB8, ABCC1, ABCD3, ABCD4, ABCE1, ABCF1, ABCF2, ABCF3, ABHD1, ABHD10, ABHD11, ABHD14A-ACY1,
ABHD14B, ABHD15, ABHD17A, ABHD17B, ABHD18, ABHD3, ABI2, ABITRAM, ABLIM2, ABR, ABRAXAS2, ABT1, ABTB1, ABTB2, ABTB3, ACAD9, ACADVL, ACAP3, ACBD3, ACBD4, ACBD5, ACBD6, ACD, ACE, ACER3,
ACO2, ACOT13, ACOX1, ACOX3, ACP1, ACP2, ACP3, ACP6, ACRBP, ACSL3, ACSL4, ACSL6, ACTN1, ACTR10, ACTR1B, ACTR2, ACTR3, ACTR3C, ACTRT3, ACVR1B, ACVR1C, ACVR2A, ACVR2B, ACY1, ACYP1,
ACYP2, ADAM11, ADAM15, ADAM17, ADAM22, ADAM8, ADAMTS14, ADAMTS15, ADAMTS17, ADAMTS19, ADAMTS9, ADAMTSL4, ADAMTSL5, ADAP1, ADAR, ADARB1, ADAT1, ADAT2, ADCK1, ADD1, ADGRA3, ADGRF4, ADGRG1, ADGRG6, ADGRL1,
ADH5, ADISSP, ADK, ADM, ADNP, ADO, ADORA1, ADORA2B, ADORA3, ADPGK, ADPRM, ADPRS, ADRA2B, ADRM1, ADSL, ADSS1, AFAP1, AFF1, AFF4, AFG2B, AFG3L2, AFMID, AFTPH, AGAP3, AGK,
AGMAT, AGO4, AGPAT3, AGPS, AHCYL1, AHCYL2, AHI1, AHNAK2, AHR, AHSA2P, AIFM2, AIG1, AIMP1, AIRIM, AJAP1, AJUBA, AK4, AK6, AK7, AKAP1, AKAP17A, AKAP8, AKAP9, AKIRIN2, AKR1B10,
AKR7A2, AKT2, ALAD, ALDH18A1, ALDH1B1, ALDH5A1, ALDH7A1, ALG10, ALG11, ALG2, ALG6, ALKBH2, ALKBH3, ALKBH4, ALMS1, ALOX15, ALOXE3, ALS2, ALYREF, AMBRA1, AMDHD1, AMER1, AMIGO2, ANAPC10, ANAPC15,
ANAPC16, ANAPC2, ANAPC4, ANAPC5, ANAPC7, ANG, ANGPT1, ANGPTL4, ANK3, ANKDD1A, ANKH, ANKHD1, ANKHD1-EIF4EBP3, ANKIB1, ANKLE2, ANKMY2, ANKRA2, ANKRD11, ANKRD12, ANKRD13B, ANKRD13C, ANKRD13C-DT, ANKRD13D, ANKRD16, ANKRD17,
ANKRD2, ANKRD23, ANKRD24, ANKRD31, ANKRD33B, ANKRD37, ANKRD39, ANKRD40, ANKRD46, ANKRD52, ANKRD54, ANKRD6, ANKRD62, ANKRD63, ANKRD9, ANKS1A, ANKS1B, ANKUB1, ANKZF1, ANO6, ANO8, ANP32E, ANTXR1, ANXA1, ANXA11,
ANXA2R, ANXA3, ANXA4, ANXA6, ANXA9, AOPEP, AP1G1, AP2B1, AP3B1, AP3B2, AP3D1, AP3M1, AP3M2, AP3S1, AP4B1, AP4E1, AP4M1, AP5B1, AP5S1, APAF1, APBA1, APBB3, APEH, APLF, APMAP,
APOBEC3B, APOLD1, APOO, APPBP2, APRT, APTX, AQP8, AQR, ARAP2, ARAP3, ARB2A, ARC, AREG, AREL1, ARF1, ARF4, ARF6, ARFGAP1, ARFGAP2, ARFGAP3, ARFGEF2, ARFGEF3, ARFIP2, ARFRP1, ARHGAP10,
ARHGAP12, ARHGAP18, ARHGAP19, ARHGAP21, ARHGAP45, ARHGAP5, ARHGDIA, ARHGEF16, ARHGEF17, ARHGEF3, ARHGEF37, ARHGEF6, ARHGEF7, ARID1A, ARID2, ARID3A, ARID4A, ARIH1, ARIH2, ARL1, ARL13B, ARL16, ARL2, ARL2-SNX15, ARL2BP,
ARL4A, ARL5A, ARL6IP1, ARL8B, ARMC10, ARMC5, ARMC9, ARMCX6, ARMH3, ARMH4, ARNT, ARPC1A, ARPC1B, ARPC2, ARPC4, ARPC4-TTLL3, ARPC5, ARPC5L, ARPP19, ARRB1, ARRB2, ARRDC2, ARRDC4, ARSD, ARSJ,
ARV1, ASAH1, ASAP1, ASB1, ASB13, ASB6, ASCC3, ASCL2, ASF1A, ASIC4, ASMTL, ASNS, ASPH, ASPHD1, ASXL1, ASXL2, ATAD2, ATAD2B, ATAD3A, ATAD3B, ATF6, ATF7-NPFF, ATF7IP, ATG10, ATG12,
ATG16L1, ATG16L2, ATG3, ATG4A, ATG4B, ATG4C, ATG5, ATG7, ATG9A, ATG9B, ATL1, ATL2, ATN1, ATP11A, ATP13A1, ATP13A2, ATP1A1, ATP1B1, ATP2A2, ATP2B1, ATP2C2, ATP5F1D, ATP5F1E, ATP5IF1, ATP5MF,
ATP5MF-PTCD1, ATP5PD, ATP6AP1L, ATP6AP2, ATP6V0A1, ATP6V0B, ATP6V1E2, ATP7B, ATP8B4, ATP9A, ATP9B, ATPAF2, ATR, ATRIP, ATRN, ATXN1, ATXN1L, ATXN2, ATXN2L, ATXN7, ATXN7L2, ATXN7L3, AUH, AUNIP, AUP1,
AURKA, AURKC, AUTS2, AVPI1, AXIN2, AXL, AZI2, B3GALNT1, B3GALNT2, B3GALT4, B3GALT6, B3GAT3, B3GLCT, B3GNT2, B4GALNT1, B4GAT1, BABAM1, BACE2, BAD, BAG2, BAG3, BAG4, BAG5, BAG6, BAHCC1,
BAIAP2L1, BAIAP3, BANF1, BAP1, BAP18, BARHL1, BARX2, BAZ1B, BBLN, BBOF1, BCAM, BCAP29, BCAP31, BCAR1, BCAS1, BCAS2, BCAS3, BCAS4, BCAT2, BCKDK, BCL10, BCL11B, BCL2L1, BCL2L11, BCL2L12,
BCL2L2, BCL6B, BCL7B, BCL9, BDKRB2, BDP1, BECN1, BEND6, BET1, BFSP1, BHLHE40, BICD1, BICD2, BICDL1, BIN1, BIRC2, BIRC3, BIRC6, BIRC7, BKGD, BLCAP, BLOC1S1, BLOC1S5, BLOC1S5-TXNDC5, BLOC1S6,
BLTP1, BLVRB, BMAL1, BMF, BMP2K, BMP6, BMP7, BMPR1A, BMPR2, BNIP1, BNIP2, BNIP3, BNIP3L, BOD1, BOD1L1, BOP1, BORCS5, BORCS7, BORCS7-ASMT, BPTF, BRAF, BRAT1, BRCA1, BRCA2, BRD10,
BRD2, BRD3, BRD3OS, BRD7, BRD9, BRF1, BRI3, BRINP2, BRINP3, BRIP1, BRK1, BRMS1, BRPF3, BRSK1, BRWD1, BRWD3, BSDC1, BTAF1, BTBD1, BTBD19, BTBD9, BTC, BTF3, BTK, BTN2A2,
BTRC, BUD23, BUD31, BYSL, BZW2, C10orf143, C11orf21, C11orf24, C11orf65, C11orf68, C11orf71, C11orf98, C12orf76, C14orf93, C15orf40, C16orf46, C18orf32, C19orf25, C19orf33, C19orf48P, C19orf53, C19orf73, C1D, C1orf174, C1orf21,
C1orf232, C1orf35, C1orf53, C1orf56, C1orf74, C1QTNF6, C1QTNF8, C21orf58, C21orf91, C22orf23, C2CD2, C2CD3, C2CD5, C2orf15, C2orf42, C2orf69, C2orf76, C2orf81, C2orf92, C3orf80, C4orf36, C4orf46, C5AR2, C5orf15, C6orf120,
C6orf132, C6orf141, C6orf52, C6orf62, C7orf25, C8G, C8orf33, C8orf58, C8orf82, C9, C9orf72, C9orf78, C9orf85, CA13, CA2, CA8, CAAP1, CAB39, CABIN1, CACNA1A, CACNA1H, CACNA1S, CACNB2, CACNB3, CACNG4,
CACTIN, CACYBP, CALB2, CALCOCO2, CALCR, CALM1, CALM2, CALM3, CALR, CALU, CAMK1, CAMK1D, CAMK2G, CAMK2N1, CAMKMT, CAMLG, CAMSAP2, CAMTA2, CAND1, CAND2, CANT1, CANX, CAP1, CAPG, CAPN10,
CAPN12, CAPN14, CAPN15, CAPN7, CAPN8, CAPNS1, CAPRIN1, CAPRIN2, CAPS2, CAPZA1, CARD14, CARD9, CARINH, CARM1, CARNMT1, CARS2, CASKIN2, CASP6, CASP7, CASP8, CASP9, CASS4, CAST, CASZ1, CATSPERD,
CBFA2T2, CBFB, CBLC, CBLL1, CBR4, CBX1, CBX2, CBX3, CBX4, CBX5, CBX6, CC2D1A, CCAR1, CCAR2, CCDC102B, CCDC106, CCDC107, CCDC124, CCDC125, CCDC148, CCDC150, CCDC157, CCDC159, CCDC163, CCDC167,
CCDC169, CCDC174, CCDC177, CCDC186, CCDC191, CCDC33, CCDC38, CCDC42, CCDC50, CCDC57, CCDC59, CCDC6, CCDC7, CCDC71, CCDC71L, CCDC77, CCDC78, CCDC83, CCDC85B, CCDC86, CCDC88A, CCDC88B, CCDC88C, CCDC90B, CCDC97,
CCDC9B, CCN1, CCN5, CCNA2, CCNB1, CCND1, CCNE2, CCNF, CCNG2, CCNH, CCNI, CCNK, CCNL2, CCNO, CCNP, CCNT1, CCNT2, CCPG1, CCR3, CCSAP, CCSER2, CCT4, CCT6B, CD14, CD163L1,
CD22, CD276, CD2BP2, CD47, CD52, CD55, CD58, CD63, CD8A, CDADC1, CDC14B, CDC25B, CDC34, CDC37, CDC37L1, CDC40, CDC42BPB, CDC42SE1, CDC73, CDCA2, CDCA3, CDCA4, CDCA5, CDCA7L, CDCA8,
CDH1, CDHR3, CDIN1, CDK11A, CDK11B, CDK18, CDK20, CDK2AP2, CDK5RAP2, CDK9, CDKL5, CDKN2A, CDKN2AIP, CDKN2C, CDS1, CDYL, CDYL2, CEACAM5, CEACAM7, CEBPA, CEBPB, CEBPG, CEBPZ, CELF1, CELF6,
CELSR1, CELSR2, CELSR3, CEMP1, CENATAC, CENPBD1P, CENPF, CENPH, CENPK, CENPL, CENPQ, CENPS, CENPS-CORT, CENPU, CENPW, CEP104, CEP112, CEP15, CEP170, CEP170B, CEP19, CEP290, CEP350, CEP57, CEP57L1,
CEP63, CEP76, CEP78, CEP83, CEP85, CEP95, CERCAM, CERS5, CERS6, CETN3, CFAP20, CFAP210, CFAP221, CFAP263, CFAP276, CFAP410, CFAP418, CFAP45, CFAP68, CFAP73, CFAP92, CFAP99, CGAS, CGREF1, CHAC1,
CHAMP1, CHCHD2, CHCT1, CHD1, CHD1L, CHD4, CHD6, CHD7, CHDH, CHEK2, CHERP, CHFR, CHKA, CHKB, CHLSN, CHMP1A, CHMP1B, CHMP2B, CHMP4A, CHMP4B, CHMP6, CHPF, CHRAC1, CHRNA5, CHRNB4,
CHST15, CHSY1, CHTF18, CHTF8, CIAO1, CIAO3, CIAPIN1, CIART, CIB2, CIBAR2, CIC, CILK1, CIMIP5, CIP2A, CIPC, CIRBP, CIRSR, CITED1, CITED2, CIZ1, CKAP5, CKS2, CLASP2, CLBA1, CLCC1,
CLCF1, CLCN2, CLCN3, CLCN4, CLCN6, CLDN3, CLDN6, CLEC16A, CLHC1, CLIC3, CLIC4, CLINT1, CLIP1, CLK1, CLK4, CLMB, CLN3, CLN5, CLNS1A, CLOCK, CLPB, CLPSL2, CLPTM1L, CLPX, CLSTN2,
CLSTN3, CLTA, CLTB, CLTC, CLU, CMPK2, CMSS1, CMTM4, CMTR1, CNBD2, CNBP, CNGA1, CNIH1, CNKSR3, CNNM3, CNOT1, CNOT2, CNOT6, CNOT7, CNOT8, CNR1, CNTRL, COA5, COA8, COG2,
COG3, COG5, COG7, COL12A1, COL18A1, COL20A1, COL23A1, COL5A1, COL6A1, COL7A1, COLGALT1, COMMD1, COMMD10, COMMD2, COMMD6, COPA, COPB2, COPE, COPG1, COPS2, COPS7B, COPS8, COQ10A, COQ10B, COQ4,
COQ6, COQ7, COQ8B, COQ9, CORO1A, CORO2A, CORO2B, CORO6, CORO7, COX14, COX15, COX16, COX18, COX20, COX5A, COX5B, COX7A2L, COXFA4, COXFA4L2, COXFA4L3, CPAMD8, CPAP, CPEB2, CPEB3, CPEB4,
CPLANE1, CPLANE2, CPNE1, CPOX, CPPED1, CPQ, CPS1, CPSF1, CPSF2, CPSF3, CPSF4, CPSF6, CRABP2, CRACD, CRACDL, CRADD, CRAMP1, CRAT, CREB1, CREB3, CREB3L1, CREBBP, CREBL2, CREG1, CREG2,
CRELD1, CRELD2, CRIPAK, CRIPT, CRKL, CRPPA, CRTAP, CRTC1, CRTC2, CRYBG1, CRYBG3, CRYL1, CRYZL1, CSAG1, CSF3R, CSGALNACT1, CSK, CSKMT, CSNK1A1, CSNK1G1, CSRNP1, CSRNP2, CST9, CSTF1, CSTF2,
CSTF3, CT62, CTBP2, CTC1, CTCF, CTDNEP1, CTDP1, CTDSP1, CTHRC1, CTNNA1, CTNND2, CTNS, CTSB, CTTN, CTTNBP2, CTU1, CTU2, CUEDC1, CUEDC2, CUL4A, CUL7, CUTA, CUX1, CWC25, CWF19L1,
CXCL16, CYB561, CYB561A3, CYB5D1, CYB5D2, CYBA, CYC1, CYCS, CYP1A1, CYP20A1, CYP24A1, CYP2E1, CYP2R1, CYP39A1, CYP46A1, CYP4V2, CYP51A1, CYREN, CYSRT1, CYTH1, CZIB, D2HGDH, DAB1, DAGLA, DALRD3,
DAP, DARS2, DAZAP1, DBF4, DBI, DBNDD1, DBNDD2, DBNL, DCAF1, DCAF11, DCAF15, DCAF17, DCAF4, DCAF5, DCAF7, DCDC2, DCLRE1A, DCLRE1B, DCP1A, DCP1B, DCSTAMP, DCTN1, DCTN2, DCTPP1, DCUN1D2,
DDA1, DDHD1, DDIT4, DDR1, DDX10, DDX17, DDX18, DDX19A, DDX19B, DDX23, DDX24, DDX28, DDX31, DDX39A, DDX39B, DDX3X, DDX42, DDX49, DDX51, DDX55, DDX59, DDX6, DECR1, DEDD, DEGS2,
DEK, DELE1, DENND2B, DENND2C, DENND2D, DENND4A, DENND4C, DENND5A, DENND6A, DENND6B, DEPDC1B, DERL1, DERPC, DEXI, DFFA, DGAT1, DGCR2, DGCR8, DGKA, DGKE, DGKQ, DGUOK, DHCR24, DHCR7, DHDDS,
DHFR, DHRS1, DHRS12, DHRS13, DHX29, DHX30, DHX33, DHX40, DHX57, DHX8, DIABLO, DIAPH1, DICER1, DIP2A, DIP2C, DIS3L2, DIXDC1, DLAT, DLG4, DLL1, DLL3, DLST, DLX1, DLX2, DLX4,
DLX5, DMAC2L, DMGDH, DMTN, DMWD, DMXL2, DNAAF1, DNAAF10, DNAAF19, DNAAF5, DNAH2, DNAH3, DNAJA1, DNAJA2, DNAJA3, DNAJB11, DNAJB12, DNAJB14, DNAJB9, DNAJC10, DNAJC11, DNAJC2, DNAJC22, DNAJC25, DNAJC25-GNG10,
DNAJC27, DNAJC3, DNAJC30, DNAJC4, DNAJC5, DNAJC6, DNASE1L2, DNASE1L3, DNHD1, DNLZ, DNM1, DNMT3A, DNPH1, DNTTIP1, DNTTIP2, DOCK6, DOCK8, DOK1, DOK7, DOLPP1, DOP1A, DOP1B, DPCD, DPF2, DPH3,
DPH6, DPH7, DPP3, DPP9, DPY19L1, DPY19L4, DPYSL3, DPYSL4, DR1, DRAM1, DRAXIN, DRC4, DRC5, DRC8, DRC9, DRD1, DRG2, DSCAML1, DSCC1, DSE, DST, DSTN, DSTYK, DTD1, DTWD1,
DTWD2, DTYMK, DUS1L, DUS2, DUS4L, DUSP1, DUSP10, DUSP11, DUSP16, DUSP23, DUSP5, DUSP6, DUSP7, DUSP8, DXO, DYNC2I1, DYNC2I2, DYNC2LI1, DYNLL1, DYNLT2, DYNLT2B, DYNLT4, DZANK1, DZIP3, E2F6,
E2F7, E4F1, EBAG9, ECD, ECE1, ECH1, ECHDC2, ECSIT, EDC3, EDC4, EDF1, EDN1, EEA1, EEF1AKMT2, EEF1AKMT3, EEF1AKMT4-ECE2, EEF1B2, EEF2, EEF2K, EEIG1, EEIG2, EEPD1, EFCAB10, EFCAB11, EFCAB7,
EFHB, EFNA1, EFNA4, EFNA5, EFR3A, EFR3B, EFTUD2, EGFR, EGLN2, EGR1, EGR3, EGR4, EHD1, EHD3, EHHADH, EHMT1, EHMT2, EID1, EIF1AD, EIF1AX, EIF2A, EIF2AK3, EIF2AK4, EIF2B1, EIF2B4,
EIF2D, EIF2S2, EIF2S3, EIF3A, EIF3B, EIF3G, EIF3J, EIF4A2, EIF4E1B, EIF4ENIF1, EIF4G3, EIF4H, EIF5, EIF5B, EIF6, EIPR1, ELAPOR1, ELAVL3, ELF1, ELF2, ELFN2, ELK4, ELL3, ELN, ELOB,
ELOC, ELOVL1, ELOVL3, ELOVL5, ELOVL6, ELOVL7, ELP1, ELP2, ELP5, ELP6, EMC2, EMC3, EMC4, EMC7, EMC8, EME2, EMG1, EML1, EML2, EML5, EMP1, EMP2, EMP3, ENC1, ENDOG,
ENDOV, ENGASE, ENOPH1, ENOX1, ENPP3, ENSA, ENTPD2, ENTPD5, ENTPD6, ENTPD8, ENTR1, ENY2, EOGT, EP400, EPB41L4A, EPB41L4B, EPC2, EPHA2, EPHA3, EPHA6, EPHB4, EPM2AIP1, EPN1, EPN3, EPRS1,
ERAP1, ERBB3, ERBIN, ERCC1, ERCC3, ERCC5, ERG28, ERGIC2, ERLIN2, ERLN, ERMARD, ERO1A, ERRFI1, ERVK3-1, ESCO1, ESD, ESPL1, ESR1, ESRP1, ESRP2, ESRRA, ESS2, ESYT1, ESYT2, ESYT3,
ETFA, ETFB, ETFDH, ETHE1, ETS2, ETV3, ETV6, EVA1C, EVI5, EXD1, EXD2, EXD3, EXO1, EXO5, EXOC3L1, EXOSC4, EXOSC7, EXOSC8, EXOSC9, EXT1, EXTL1, EYA2, EZH2, F7, F8,
FA2H, FAABTP, FAAH, FAAP20, FADD, FADS3, FAF1, FAHD2A, FAIM, FAM117B, FAM120A, FAM120B, FAM131A, FAM135A, FAM13A, FAM149B1, FAM161B, FAM162A, FAM168A, FAM168B, FAM171B, FAM174A, FAM174C, FAM181B, FAM187A,
FAM199X, FAM218A, FAM219A, FAM227B, FAM234B, FAM241B, FAM24B, FAM3A, FAM3C, FAM43A, FAM47E, FAM50B, FAM53C, FAM76B, FAM89A, FAM89B, FANCA, FANCB, FANCC, FANCD2, FAR1, FARS2, FARSB, FASN, FASTK,
FASTKD3, FASTKD4, FAT2, FAU, FAXC, FBH1, FBL, FBRS, FBXL13, FBXL16, FBXL18, FBXL19, FBXL9P, FBXO15, FBXO24, FBXO27, FBXO30, FBXO31, FBXO33, FBXO34, FBXO36, FBXO38, FBXO4, FBXO42, FBXO43,
FBXO45, FBXO48, FBXO6, FBXW2, FBXW4, FBXW5, FBXW7, FBXW8, FBXW9, FCF1, FCHO2, FCHSD2, FCMR, FCSK, FDPS, FDXACB1, FDXR, FEM1A, FEM1B, FGD4, FGF11, FGF13, FGF18, FGF9, FGFRL1,
FHDC1, FHOD1, FIBCD1, FIBP, FICD, FIGN, FIMP1, FIP1L1, FKBP10, FKBP14, FKBP2, FKBP7, FKBP8, FKBP9, FLACC1, FLCN, FLNB, FLOT1, FLOT2, FLT1, FLT3, FLT3LG, FLVCR1, FLYWCH1, FLYWCH2,
FMC1, FMNL2, FMO5, FMR1, FN3K, FNBP1, FNBP4, FNDC8, FNIP2, FOLR3, FOS, FOSB, FOSL1, FOSL2, FOXA1, FOXA3, FOXD1, FOXF1, FOXJ3, FOXK1, FOXK2, FOXN2, FOXO3, FOXO6, FOXP1,
FOXQ1, FOXRED1, FOXRED2, FPGS, FRAT1, FREM2, FRMD3, FRMD8, FRS3, FRY, FSD1L, FST, FTSJ1, FUBP3, FUCA1, FUNDC2, FURIN, FUS, FUT9, FXYD3, FYN, FYTTD1, FZD1, FZD5, FZD7,
FZD8, FZR1, G0S2, G2E3, GAA, GABARAP, GABARAPL1, GABARAPL2, GABPB1, GABPB2, GADD45B, GADD45G, GADD45GIP1, GAK, GAL, GALK2, GALNS, GALNT11, GALNT18, GAN, GANC, GAPDH, GAPDHS, GAPVD1, GAR1,
GARIN2, GAS2L1, GAS2L3, GATA3, GATA6, GATAD1, GATAD2A, GATAD2B, GATC, GBA1, GCA, GCAT, GCC1, GCDH, GCFC2, GCH1, GCLC, GCN1, GDF11, GDF15, GDNF, GDPD1, GEMIN5, GEMIN6, GEMIN7,
GEMIN8, GET1, GET4, GFER, GFI1B, GFM2, GFOD1, GFPT1, GFPT2, GFUS, GFY, GGA1, GGA3, GGCT, GGCX, GGNBP2, GHITM, GID4, GID8, GIN1, GINS1, GIT1, GJA3, GK5, GLB1,
GLB1L, GLDN, GLG1, GLI4, GLIPR2, GLOD4, GLOD5, GLRX3, GLS, GLT8D1, GLT8D2, GLUD1, GLYR1, GMCL1, GMEB1, GMEB2, GMFB, GMIP, GMPPA, GMPPB, GNA13, GNAS, GNAT2, GNB1L, GNG10,
GNG12, GNG5, GNL1, GNPTG, GNS, GOLGA1, GOLGA5, GOLGA7, GOLGA7B, GOLPH3L, GON7, GOPC, GORAB, GOSR2, GOT1, GP6, GPALPP1, GPAM, GPAT3, GPATCH3, GPATCH4, GPBP1, GPC4, GPCPD1, GPHRA,
GPHRB, GPKOW, GPN2, GPN3, GPNMB, GPR108, GPR135, GPR137, GPR137B, GPR139, GPR148, GPR158, GPR160, GPR176, GPR21, GPR3, GPR37, GPR68, GPRC5A, GPS2, GPSM3, GPT2, GPX3, GRAMD4, GRB2,
GREB1L, GRHL1, GRHL3, GRK2, GRWD1, GSDMA, GSKIP, GSPT1, GSR, GSTA4, GSTCD, GSTO2, GSTP1, GTF2A1, GTF2B, GTF2E1, GTF2H1, GTF2H3, GTF2H4, GTF2I, GTF3A, GTF3C2, GTF3C3, GTF3C4, GTF3C6,
GTPBP10, GTPBP3, GTPBP8, GUCA2A, GUF1, GUK1, GULP1, GUSB, GXYLT1, GYG1, GYPB, GYPE, GYS1, GZF1, H1-10, H1-4, H2AC11, H2AC21, H2AC25, H2BC15, H2BC18, H2BC21, H2BC26, H2BC4, H2BC5,
H3C1, H4C1, H6PD, HACE1, HADHA, HADHB, HAGH, HAGHL, HAPLN4, HAPSTR1, HAS3, HAUS2, HAUS4, HAUS5, HAUS6, HAUS7, HBD, HBS1L, HCFC1, HCFC1R1, HCFC2, HCN2, HDAC1, HDAC11, HDAC3,
HDAC4, HDAC6, HDAC7, HDAC8, HDDC2, HDDC3, HDGF, HDGFL3, HDIP1, HEATR5A, HEATR6, HEBP2, HECA, HECTD1, HECTD2, HECTD4, HECW2, HELQ, HELZ, HEMK1, HERC5, HERPUD1, HERPUD2, HES1, HES4,
HEY2, HEYL, HIBADH, HIBCH, HIC1, HIF1A, HIKESHI, HINT3, HIP1, HIPK1, HIRIP3, HIVEP1, HJV, HK2, HLCS, HLTF, HMBS, HMCES, HMG20A, HMGB1, HMGN1, HMGN4, HMGXB3, HMMR, HMOX2,
HNRNPA0, HNRNPA1, HNRNPA2B1, HNRNPA3, HNRNPD, HNRNPDL, HNRNPL, HNRNPR, HNRNPUL1, HNRNPUL2, HNRNPUL2-BSCL2, HOMER1, HOOK2, HOXA1, HOXA13, HOXA4, HOXA6, HOXC10, HOXC13, HOXD10, HOXD12, HPS3, HPS4, HPS5, HPS6,
HPSE, HRAS, HRH2, HROB, HS2ST1, HS3ST3A1, HSCB, HSD11B1L, HSD17B12, HSD3B7, HSF2BP, HSH2D, HSP90AB1, HSPA5, HSPA6, HSPA9, HSPB8, HSPBAP1, HSPBP1, HSPD1, HSPE1, HSPE1-MOB4, HSPG2, HTATSF1, HTD2,
HTRA2, HUS1, HUWE1, HYCC2, HYOU1, IARS1, IBA57, ICAM1, ICE1, ICE2, ID1, ID2, IDE, IDH1, IDH2, IDH3A, IDH3B, IDH3G, IDI1, IDNK, IDS, IER2, IER3, IER5, IER5L,
IFI16, IFI27L1, IFIH1, IFRD1, IFRD2, IFT140, IFT172, IFT20, IFT25, IFT38, IFT52, IFT54, IFT70B, IFT74, IFT80, IFT88, IGF1R, IGF2BP1, IGFL4, IGHE, IGHMBP2, IGSF9, IKBIP, IKBKG, IL13RA1,
IL15RA, IL17RB, IL17RC, IL1R1, IL1RAP, IL20, IL20RA, IL23A, IL24, IL2RB, IL40, IL4R, IL5, IL6R, ILF2, ILF3, ILKAP, ILRUN, IMMP2L, IMPACT, IMPDH1, IMPDH2, INAFM1, INF2, ING4,
ING5, INHA, INKA1, INKA2, INO80, INO80B, INO80B-WBP1, INO80C, INO80D, INPP5A, INPP5K, INPPL1, INSIG1, INSRR, INSYN1, INSYN2A, INTS1, INTS10, INTS14, INTS2, INTS5, INTU, IPO11, IPO13, IPO4,
IPO5, IPO8, IPPK, IQANK1, IQCC, IQCE, IQCK, IQGAP2, IQUB, IRAK1, IRAK1BP1, IRAK2, IRAK4, IRF1, IRF2BP1, IRF2BP2, IRF2BPL, IRF5, IRGQ, IRX2, ISCU, ISG15, ISG20, ISG20L2, ISL1,
ISL2, ISM2, ISOC1, IST1, ISY1, ISYNA1, ITGA2, ITGA2B, ITGA7, ITGAV, ITGB1, ITGB1BP1, ITGB3BP, ITGB8, ITM2C, ITPK1, ITPKA, ITPKC, ITPR1, ITPR2, ITPRIP, ITSN1, ITSN2, IVNS1ABP, JADE1,
JADE2, JADE3, JAG1, JAG2, JARID2, JKAMP, JMJD1C, JMJD4, JMJD6, JOSD1, JOSD2, JPH4, JPT2, JUN, JUNB, JUND, KANSL3, KAT14, KAT5, KAT6A, KAT8, KATNAL1, KBTBD4, KBTBD6, KBTBD7,
KCNAB2, KCNB1, KCND3, KCNF1, KCNG1, KCNG3, KCNH1, KCNH2, KCNH5, KCNJ3, KCNK1, KCNK12, KCNK13, KCNK5, KCNMA1, KCNMB4, KCNN4, KCNS2, KCNT1, KCTD10, KCTD11, KCTD15, KCTD18, KCTD19, KCTD20,
KCTD21, KCTD3, KCTD5, KCTD7, KCTD9, KDELR1, KDF1, KDM1A, KDM3A, KDM5A, KDM5B, KDM5C, KDM6A, KDM7A, KDSR, KHK, KHSRP, KIAA0232, KIAA0319, KIAA0319L, KIAA0513, KIAA0586, KIAA0825, KIAA1143, KIAA1191,
KIAA1328, KIAA1586, KIAA1671, KICS2, KIF11, KIF13A, KIF14, KIF15, KIF1B, KIF21A, KIF22, KIF26A, KIF27, KIF2A, KIF3A, KIF3B, KIF5B, KIFBP, KIFC2, KIRREL2, KLC1, KLC4, KLF10, KLF13, KLF3,
KLF4, KLHDC1, KLHDC10, KLHDC2, KLHDC4, KLHDC8B, KLHDC9, KLHL11, KLHL12, KLHL18, KLHL2, KLHL20, KLHL22, KLHL26, KLHL27, KLHL35, KLHL36, KLHL7, KLHL8, KLK10, KLK2, KLK6, KLRG1, KLRG2, KMT2A,
KMT2B, KMT2D, KMT2E, KMT5A, KMT5B, KMT5C, KNL1, KNOP1, KPNA1, KPNA5, KPNA7, KPTN, KRABD3, KRCC1, KREMEN2, KRR1, KRT18, KRT4, KRT8, KRT86, KSR1, KSR2, KXD1, KYAT1, L1CAM,
L3HYPDH, LACTB2, LAMA3, LAMA5, LAMC1, LAMTOR2, LAMTOR4, LAMTOR5, LANCL2, LAPTM4A, LAPTM4B, LARP1, LARP1B, LARP7, LARS1, LAS1L, LATS1, LATS2, LCA5, LCA5L, LCLAT1, LCMT1, LCN2, LCORL, LCP1,
LDAF1, LDAH, LDB1, LDHA, LDLR, LEF1, LEMD2, LEMD3, LENG8, LETM1, LETMD1, LGALSL, LGI4, LHPP, LIAS, LIMA1, LIMD1, LIMS1, LIMS2, LIN28B, LIN54, LINGO1, LITAF, LLGL2, LMBR1,
LMBRD2, LMCD1, LMF2, LMLN, LMNA, LMNB1, LMTK3, LNPEP, LNPK, LNX2, LOC112694756, LOC402624, LOC645967, LONP1, LONRF2, LOXL4, LPAR2, LPIN3, LRATD2, LRBA, LRCH3, LRCH4, LRFN2, LRFN4, LRIF1,
LRP1, LRP10, LRP11, LRP2BP, LRP3, LRP6, LRR1, LRRC1, LRRC14, LRRC23, LRRC24, LRRC36, LRRC40, LRRC42, LRRC45, LRRC4B, LRRC56, LRRC57, LRRC58, LRRC59, LRRC63, LRRC8A, LRRC8D, LRSAM1, LRWD1,
LSM1, LSM10, LSM11, LSM14A, LSM14B, LSM2, LSM5, LSR, LTAP1, LTV1, LUC7L, LUC7L3, LUZP1, LY6D, LY6E, LYAR, LYPD3, LYPD6, LYRM4, LYRM7, LYSET, LYSMD1, LYSMD2, LYSMD4, LYST,
LZTFL1, LZTS3, MAB21L4, MACC1, MACO1, MACROD1, MACROD2, MAD1L1, MAD2L2, MADCAM1, MADD, MAF, MAF1, MAFA, MAFB, MAFG, MAGEA12, MAGI1, MAGI3, MAGOH, MAGOHB, MAIP1, MALSU1, MAMDC4, MAML3,
MAN1A2, MAN1B1, MAN2C1, MANBAL, MANF, MANSC1, MAP1LC3B, MAP2K1, MAP2K3, MAP3K1, MAP3K10, MAP3K11, MAP3K12, MAP3K13, MAP3K5, MAP3K7, MAP4, MAP4K3, MAP7, MAPK1IP1L, MAPK6, MAPK8IP3, MAPK9, MAPKAPK5, MAPKBP1,
MARCHF10, MARCHF3, MARCHF4, MARCHF5, MARCHF6, MARCHF7, MARK4, MARVELD2, MAT2A, MATCAP1, MATN3, MATR3, MAVS, MAX, MB21D2, MBD3L1, MBD6, MBIP, MBLAC2, MBOAT2, MBOAT7, MBTD1, MBTPS1, MCAT, MCCC2,
MCF2L2, MCIDAS, MCM2, MCM3AP, MCM6, MCM8, MCRIP1, MCRIP2, MDGA1, MDH1, MDM2, MDM4, MDN1, MDP1, MEAF6, MECOM, MECR, MED12L, MED13, MED14, MED19, MED20, MED22, MED23, MED27,
MED28, MED29, MED6, MED9, MEF2A, MEF2C, MEF2D, MEGF9, MEIS2, MELK, MELTF, MEMO1, MEPCE, MERTK, MEST, MET, METAP1, METRN, METRNL, METTL1, METTL13, METTL14, METTL18, METTL21A, METTL23,
METTL25, METTL25B, METTL26, METTL4, METTL5, MEX3A, MEX3B, MFAP1, MFN1, MFN2, MFSD1, MGAT2, MGAT4B, MGAT5, MGRN1, MGST3, MIA3, MIB1, MIB2, MICAL2, MICAL3, MICALL2, MICOS10, MICOS10-NBL1, MICOS13,
MICU2, MICU3, MIDN, MIF4GD, MIGA1, MIMS1, MINAR1, MINDY1, MINK1, MIOS, MIPEP, MIPOL1, MIS18BP1, MISFA, MISO1, MITD1, MIX23, MKLN1, MKNK1, MKRN2, MKS1, MLF1, MLLT6, MLPH, MLYCD,
MMACHC, MMP15, MMP16, MMP19, MMP25, MMP9, MMUT, MNAT1, MNT, MNX1, MOB1B, MOB3A, MOB3C, MOGS, MORF4L1, MORN2, MORN4, MOSMO, MOSPD2, MPC1, MPHOSPH10, MPHOSPH6, MPIG6B, MPLKIP, MPND,
MPPE1, MRC2, MRGBP, MRI1, MRM3, MROH1, MRPL1, MRPL11, MRPL13, MRPL14, MRPL15, MRPL16, MRPL2, MRPL21, MRPL30, MRPL33, MRPL36, MRPL39, MRPL4, MRPL42, MRPL44, MRPL46, MRPL49, MRPL50, MRPL51,
MRPL55, MRPL57, MRPL9, MRPS14, MRPS15, MRPS16, MRPS17, MRPS18B, MRPS18C, MRPS2, MRPS21, MRPS23, MRPS26, MRPS27, MRPS31, MRPS33, MRPS34, MRPS7, MRRF, MRTFB, MS4A14, MS4A7, MSANTD2, MSH2, MSH3,
MSI2, MSL1, MSL3, MSLNL, MSMO1, MSRB2, MT2A, MTA3, MTARC2, MTBP, MTCL2, MTDH, MTERF1, MTERF3, MTERF4, MTF1, MTF2, MTFP1, MTFR2, MTG1, MTG2, MTHFD1L, MTHFS, MTHFSD, MTIF2

Transcription factor: MTA1 (metastasis associated 1)
